Organism: Xenopus tropicalis
Source: Alliance of Genome Resources disease annotations
Evidence codes: IEA electronic annotation

Associated genes (1):
- zfpm2 (zinc finger protein, FOG family member 2): implicated via orthology, IEA based on Zfpm2 (Mmu)

Disease: tricuspid atresia
A tricuspid valve disease characterized by a missing or abnormally developed tricuspid heart value at birth.
Identifier: DOID:0080169
Synonyms: Absent Right Atrioventricular Connection; tricuspid atresias; Tricuspid Valve Atresia; tricuspid valve atresias
Parent terms: is a tricuspid valve disease; is a congenital heart disease
